Organism: Homo sapiens
Source: ChEA3 tissue library, innate immunity
Content: genes co-expressed with the factor in samples of this tissue

Co-expressed genes (300):
METTL8, PUS7L, SLC35A3, MMS22L, SMAD2, MGA, TYRO3, ZNF829, MRE11, ICE2, CNOT7, YAF2, WDR31, RP11-111M22.2, ZNF442, RPS6KA5, ZNF891, CA5A, FAM221A, SLC25A16, PTEN, ZC3H8, SPINK9, ZNF556, GABPB2,
SAG, PGM5P2, ZNF765, USP8, AFG2A, KCNJ6, ZNF480, ZBTB8B, ZNF426, CFAP92, TFAP4, NPFFR1, TRIM73, CRPPA, MYLK3, PRSS27, PGBD4, MCF2L2, CHST12, ZNF791, ASB3, FLVCR1, AC073065.3, ABHD18, TTC19,
GSDMB, RIC8B, FAM107A, GSTO2, HAUS3, ZNF527, ZNF397, CYP3A5, GANC, ZNF26, PRKAR2A, MAB21L3, MYO15A, CDKL5, HNRNPA1P54, GPALPP1, ZNF268, TMTC3, DHX33, SCRG1, NEK5, AC008914.1, HERC4, PLA2R1, ZNF280B,
FRK, PDZD8, LCLAT1, GEMIN6, ZNF121, NOPCHAP1, METTL21A, TBC1D8B, IRAK1BP1, ZBTB25, KPNA5, ZNF70, DEPDC4, CMB9-22P13.1, NMD3, KLK2, ETFBKMT, GCNT3, WDR43, RP11-229P13.2, ZBTB8A, CNKSR3, HLA-V, LMOD3, FAM228B,
TMPRSS4, RNFT2, ZNF546, RP11-578F21.4, MARVELD2, CIBAR1P2, LRCH3, NAP1L6P, NUP155, HNRNPL, PCDHB1, TRIM72, SLC35E3, REXO1L1P, PPIAL4G, CHST6, EFHC1, DCD, MLANA, XRCC2, FANCD2, MANSC1, RAD54L2, ADAMTSL3, GTF2H2,
ZNF383, ZNF665, MRPS23, KIF6, EXPH5, WFDC1, SPIRE2, SPP2, ADAM32, ZNF835, CLSPN, TMEM212, XPO4, CPEB1, GTF2IRD2, SRGAP1, OR9Q1, RP11-307A17.2, TCF23, PLAG1, TRMT9B, CDC27, ZNF595, RP11-358L22.2, RAD51D,
LRRC2, SPATA17, LETM1, KLRD1, ZNF321P, KCNE4, RBM22P2, FUT2, SIX3, NAALADL2, CFAP54, PLXDC1, SCYL3, COL8A1, RP11-93O17.2, GOLGA6L22, RP11-350O14.18, NCBP3, PDE10A, GABBR2, EFCAB11, RAD52, PLPP2, ANXA8L1, FGF13,
HOXB13, RIMS2, RPAP2, SULT1B1, RP11-484L7.1, FBXL18, CDH19, RASEF, SLC13A5, NEUROD1, GJD2, TNR, BTBD9, RP5-994D16.11, YIPF4, ZNF431, ORC4, ATAD3C, GUSBP3, TFDP2, DNAL1, CEP41, PIPSL, TAF8, GRAMD4P3,
PTPN14, TSPAN10, TMEM78, RP11-38O23.4, TMEM45A, MARVELD3, RUFY2, C2orf81, TMEM116, MINAR2, CFAP74, DPP6, ODF2L, COG8, SRRM4, PKD1L2, ABRAXAS1, ACSBG1, ZNF66, SEPTIN7P2, HTN1, DDX51, INPP5F, RP11-451G4.2, AC156455.2,
TTLL5, AC006509.7, KCNH5, LYRM7, EFCAB5, CFAP69, SACK1F, AC074141.3, ADRA1A, NAV3, AC008132.13, FAM241A, DAND5, SCN2B, CLDN11, GOLGA6L2, CTD-2062F14.2, RP11-24B13.2, PPM1K, WHAMMP2, CYP1A2, ZNF674, GPLD1, MIPOL1, PTGR3,
CYP46A1, ERCC4, RP11-324H7.1, SLC35G5, EFCAB12, RP11-583F2.1, ARID5B, TRIML2, POTEC, GNAI3, WDPCP, CCDC122, AC004386.4, PIAS2, PRDM14, MPLKIP, ARHGEF26, C2CD3, KIR3DX1, H2BC26, ZNF233, MOGAT3, ZNF462, TMEM220, SLC30A7,
SLC4A5, KIAA0586, SLC24A2, CHEK1, WTIP, AC008565.1, EMCN, ANKS1B, TMEM144, C4orf36, AACS, CCNB3P1, FSIP2, MC2R, EEF1A1P31, PRRT2, CATSPERG, EYA1, ZNF675, MGAT4C, RP11-814E24.1, OSBPL6, TMEM68, ZNF493, MROH7

Transcription factor: ZNF639 (zinc finger protein 639)
